# endometrium

Organism: Homo sapiens
Source: Harmonizome dataset HPA Tissue Gene Expression Profiles
Set type: tissue
Association: gene-tissue associations by differential expression of gene across tissues
Measurement: gene expression by RNA-seq

The mucous membrane lining the uterus. (BRENDA Tissue and Enzyme Source Ontology, BTO_0001422)

High expression (1108):
MMP10, REV3L, MMP11, ISOC1, SLC37A3, CCDC171, MOV10L1, REV1, TUBE1, ZRANB2, ZNF516, POLR1A, TMEM215, TMEM101, MSX1, LEFTY2, TAB3, CEMIP, MAP4K5, HOXD11, PAEP, PRAME, GLI1, DHX35, LINC01560,
TBL1X, ZNF248, PRND, SINHCAF, IL17C, DTWD1, KCNAB3, JMY, ZNF280D, TRH, BTBD19, PAWR, PDS5B, TIA1, TEX15, AP4M1, PRSS37, COL27A1, ADAMTS19, TRMT11, SFRP4, FBXO11, SOX4, GDF7, ANKRA2,
MEIS3, CRYZL1, ADRA2C, SENP7, GCFC2, C1QTNF6, SMARCE1, ZNF280C, IQCN, TSTD2, PARP2, ZBTB38, TBX19, STX18, GPALPP1, CEP44, TMEM200B, ADAM29, ZSCAN9, LIG3, MEX3B, PBX1, PGR, CDH24, ZDHHC17,
NPR2, ZNF558, KLHL13, TRPC4, ZC3H13, RAP2C, SUN1, TIPE3, ZBTB8A, POLR2M, ZKSCAN8, FOXJ3, SNAPC2, UFM1, SRRM1, DORIP1, HERC5, TAS2R14, BRD8, ZNF333, CC2D2B, WRN, LUC7L, PLEKHH2, SLC26A10P,
LIMS3, FREM1, LUC7L3, RSPO1, ZNF519, RAB33B, ZNF670, PALLD, MIB1, ESR1, FOXJ2, LRP12, HTR2B, PAMR1, TMEM200A, LMBR1L, TMSB15B, DST, CHRD, MAP3K4, LIMS4, PKD2, DLX6, ITGA11, CASC3,
SOX17, CNTROB, RIMKLB, ZDHHC14, RAI14, RNF144A, MSL1, ZNF638, PTCH1, EDNRA, INTS11, KLHL20, OSR2, KLHL23, HP1BP3, ZFYVE16, SIN3B, ASIC2, NPHP3, IBA57-DT, TET1, COL4A5, C17orf58, PCDHB7, ZNF251,
HOXD10, SLC7A3, PCDHB8, GOLGA6L4, SLC25A35, FAP, MITF, RAB11FIP2, MEX3A, PARP6, SPEF2, DENND2B, SHISAL1, NR2C1, PCDHB12, ANAPC4, TAS2R19, ZBTB26, TBC1D1, NT5DC3, ZNF300, ISLR, STAG1, SPIN1, BAG2,
CDC42EP3, HFM1, MATN1, ZNF532, PTGFR, GAS1, SNCAIP, SMAD5, SCGB1D2, ZNF84, TSSK3, PRL, CREBZF, YY2, ZNF343, E2F6, B3GLCT, ZNF286B, OVGP1, PCDHB14, THOC5, KMT5B, RYBP, AMMECR1L, ZBED6,
DCAF8, PDCL, SEL1L2, HCFC2, CHURC1-FNTB, RSPO3, VPS13B, HDAC2, DET1, WDR75, EIF1AX, RHEX, GJC1, HOXD9, CBX1, PLK5, DGKH, MMP3, TGFB1I1, PHC1, ZNF514, DCP1B, ZFP36L1, PTBP2, PHF13,
AGBL3, TEAD2, SPON2, SMIM8, ZNF644, TSPAN2, WNT5A, SKIC3, ILK, WEE1, DLX5, ADAM33, DCX, HOXA11, ZNF662, HEMK2, FRMD7, C21orf140, NUFIP1, BAZ2B, EFNB3, DCHS2, RERG, CACUL1, KCNG1,
ADAMTSL1, USP42, MSANTD2, CCDC81, WNT2, SETD1B, ZNF596, TMEM26, PCDHB16, IGHMBP2, GDF11, PTGER3, INTS8, ARHGEF25, ZNF660, MYO15A, CACNB3, SOCS2, NUMA1, NAE1, CARF, FOXL2NB, ZCCHC12, DNAJC10, NHS,
CZIB, EN2, KAT6B, DHX57, PAPPA-AS1, LINGO2, DGKE, ASIC3, GOPC, THUMPD1, NTN3, ALDH1A2, ELP3, CNTLN, TRO, PURG, WBP4, DCHS1, CPAP, FOXL2, DBN1, CEP290, TAF6, ZFP37, RBM6,
PTK7, TCEAL4, FAM187B, UBTD2, PRELID3A, DHFR2, IRAG1, ADAMTS10, ZNF559, EFCAB13, ATP2B4, STC1, UBAP2L, IL17RD, FLCN, C11orf87, CCDC66, CWF19L2, SMG6, KRABD1, PCDHA3, ZNF699, TRIT1, FRMD6, RBMXL1,
PRTG, PCDHB15, VEZF1, ZNF337, CCDC7, PCDHB6, ATRX, HNRNPDL, CNN3, SNAPC3, EPC2, ZNF140, NPAS4, TCF23, COL12A1, SYTL4, GUCY1A2, ZNF445, SMIM17, KLHDC1, ZNF891, RPS6KA5, RTL3, ADAMTS17, DESI2,
CXCL12, GTF2H4, NPIPA5, PSD, ZNF841, ATG2B, FKBP7, ZNF135, THBS3, ZSCAN31, MUC16, ZNF704, ZNF354B, KIN, CLHC1, NXNL2, TAS2R31, DCAF16, ZNF37A, WDR19, PIANP, EMX2, TSHZ3, TMEM120B, INTU,
CEP57L1, PPP1R12A, KIF7, TRIM33, GRM6, SULF2, NAALAD2, ATXN1, GTF2IRD2B, DDX42, SENP6, KCNE4, TMEM158, NRXN2, STK3, SETBP1, ZNF202, MOXD1, ABRAXAS1, PRR16, WDR35, CASP12, ZNF354C, ELP2, ZEB1,
PCDHGB2, DGKB, AGTR2, SLC24A3, PPP1R12C, TCEAL7, RXFP1, GPR161, RBMX2, URB1, HTR1E, ERCC6L2, RING1, MACROH2A2, STARD9, SUPT7L, IGFN1, ZBTB21, CACNA1G, ADAMTS3, OLFML2A, TAF7L, DDX17, BTG3, RFXAP,
SIAH1, PCDHA2, SMARCC2, PCDHB4, PCNP, ZNF7, KCNMA1, TAF1, ATG14, WDR27, BNC2, DPF2, NREP, ARHGEF3, CTBP2, MMP14, EEF1AKMT1, CCDC144A, OTUD7B, RTEL1, SMO, ZFX, DVL3, MYNN, CPM,
RUNX1T1, PHIP, ANKRD10, STK36, PTHLH, PLXDC1, SCN5A, SEC61A2, ZKSCAN2, UNKL, BCL9, IRS4, FUBP3, THOC1, PAGR1, PPP1R12B, DPP6, RAB23, USP31, FAM9B, CFAP58, SMARCAD1, BCLAF1, PCDHB10, POMGNT2,
HOXD3, ANKRD26, HDAC6, CEP95, FJX1, WT1, ASPN, CUL4B, MRGPRF, HECTD2, TGIF2, TRMT10B, LDB2, UGGT2, POLR1F, CAPN7, ZNF23, METTL22, CDC20B, SMAD1, AMZ1, PRPF3, IDS, STRA6, FHIP2A,
ACTA2, PJVK, MAP3K12, ZNF496, SRSF10, CDH13, LONRF2, ZNF502, OLFML3, TCF12, SP5, RYK, CHD6, TRAPPC2, CACNA1C, UCN2, MEIS1, ARMC9, GABBR1, RBFOX2, ZBED5, CYP24A1, CRMP1, TRAF3IP2, GATAD1,
LSM11, CA11, GTF2IRD2, TEX56P, MEIS2, SH3BGRL, IL11, ZNF99, MAGED4, SHPRH, PNN, KIR2DL1, IGFBP3, GTF3C3, FAM131B, CTXN1, GNLY, PRLHR, TULP3, RYR3, CCDC144NL, CAPRIN2, NT5E, RNF146, LIN37,
KIAA1328, ZNF322, CD109, TSNAX-DISC1, RBPJ, EPO, MPRIP, CEP68, NSRP1, FAM133B, RASSF8, ZBTB8B, ARL17A, SGF29, ARID5B, PNISR, TUB, PDLIM4, GABRP, FBXL7, PRRX1, PGBD1, SOCS5, GOLGA6L19, MAP3K19,
ADAMTS7, HPF1, SLC46A2, POLK, CLCF1, TMEFF1, ASH1L, NRIP2, PRICKLE2, MSH4, HNRNPH3, IRS1, SLC8A1, ZSCAN21, ADAMTS5, EBF4, ZNF3, LRRC4B, KIDINS220, TDRD3, MSX2, PMS1, SETMAR, CAMLG, PCNX4,
PDE6C, MFAP2, MXRA8, KRABD4, GRIA2, TRPC1, PDPR, PAPOLB, OXTR, IGFBP1, C5orf24, RUFY2, TCEAL1, ENPP2, PLCE1, TAF2, CHRDL1, ZNF512, HOATZ, DACT3, ZNF177, PDE7B, AASS, CORO1C, ZNF12,
TUBA3E, FILIP1L, IFT38, NLGN2, SNED1, LATS1, PMEPA1, CDAN1, NPTN, MOSPD1, THAP6, PIAS3, COL7A1, PGLYRP2, IPO9, SERTM1, METAP1D, ZNF783, FBXL22, PCDHGB3, CPXM1, ANKRD66, FGD1, PAX2, FAM78B,
PDGFC, TEKT1, ZNF578, C6orf118, ADAMTSL3, RPL22, DPY19L1, ZNF263, NAF1, CBLN1, C20orf96, TIAL1, COL4A6, RSRC2, RSPH4A, PPP2R2C, TSLIG2, ZC3H11D, SLC25A14, PHF21B, UBR1, NAB2, SRARP, TRANK1, INTS3,
LRRN4CL, APOBEC4, RBM4B, JPH4, POLR1E, ZNF286A, SLC25A36, LAPTM4A, CIC, ZNF347, GOLGA6L9, CFAP157, GEM, ZBTB35, GPATCH8, KIAA0753, PRKRA, MAMDC2, RAMP1, WDR38, SLC71A1, NPB, GTF2A1L, SAG, RIPOR3,
ZNF250, CIRBP, PDZRN3, OR8S1, MSTO1, SLITRK3, NPAS3, DENND6A, ZMYND10, GLRA4, AFG2A, STOML3, DIRC3, SNTG2, NMT2, ICA1L, ZNF83, RNF19A, ALMS1, GARNL3, PCDHGA5, CEP135, PER3, FANCL, ZSCAN23,
CNPY4, HOXD4, TWIST1, RANBP17, CCDC80, PRIMPOL, DMTF1, CSNK1E, CCNL2, RBMX, ZFP2, PABPC4L, ZNF566, LEMD3, ZNF709, CEP162, BMI1, KLHL42, LIMS1, ZNF621, DCDC2B, SF3B1, BRS3, RBM41, SREK1,
GOLGA8A, KLF17, SNTN, DCP1A, LRRC46, GNL1, ATRNL1, PAGE4, TUBA3D, TIGD7, GABRQ, PDLIM7, TSPYL5, SCARA3, CEP78, LINC00908, ZNF10, ISM2, BRD10, MICU3, TRIM45, KDM1A, VWA3A, ARMC3, TWSG1,
TDRD12, PRDM4, TACC1, CYP2A7, SPARCL1, CLMP, RAI2, LAMA4, RERE, ZNF302, ZC3H12B, FGF19, TRDMT1, ZNF788P, KANK2, ZFAND1, CFAP276, EPYC, G2E3, SERTAD4, CHD3, CFAP100, ICE1, ZNF197, PCDHB13,
JAZF1, LAS1L, RAB34, RECK, ERF, TUBGCP4, MED24, NR2F2, HEY2, WDR82, SELENON, YLPM1, LINC02693, KRIT1, ALX4, RORB, FGF2, GPR22, UBAP1L, PCDHB11, RNF215, KCNRG, SPART-AS1, SMOC2, USP25,
STEEP1, GIGYF1, EGFL8, MASP1, HBP1, CAPN6, HOXA10, ZNF397, ZYX, ANTXR2, ZNF345, CLIC4, YTHDC1, NUP54, TMEM196, TOP2B, NPIPA1, SNRNP48, CCDC40, CCDC89, DEFB124, FERMT2, GOLGA6L10, RXRB, SSBP3,
ZNF208, CRYGN, NFATC4, BIVM, KCNF1, PTCH2, ATF2, NOX4, KIR2DL3, CREBBP, CPT1C, BRD3, SAXO6, ZNF471, CHRDL2, CDK4, SETD5, TAS2R5, PRRT2, DZIP1, LINC02872, KLHL33, SMC5, SAFB2, NPIPA2,
LMOD1, MOSMO, EZH1, NPIPA3, SGIP1, ATP8A2, CTDSPL2, SART3, GREB1, KIF27, RAD50, UBQLN4, CPSF7, THOC2, PRPF39, TENT4B, ZNF555, CNGB3, EIF4B, CBX7, MAGED4B, PCGF6, SLC41A3, RNF214, SMU1,
ZNF567, ZNF713, C4orf46, TNRC6A, NTN5, SOX3, ZNF780B, SLF2, MTNAP1, HNRNPA0, PKDCC, CLXN, ZNF565, TWIST2, ZNF782, TSC22D1, CNTN4, SRSF11, KCTD7, ARMCX4, ATP8B4, CSRP1, MMP8, LRCH1, RBM23,
KCNMB1, KAT5, ZNF146, DIS3L2, RSPH10B2, PI4KB, SLC25A27, SPIDR, CTSK, FOXO1, MYSM1, CDC16, AR, RTL5, ANKRD36, SCAF8, CNTNAP1, KMT2E, ACTN1, EPHB4, ABL1, HMGXB4, CREB3L2, ZNF491, KCNN1,
DCAF17, PIBF1, CFAP144, DDX50, ABCB8, CSRNP2, TTC32, TMEM240, EPC1, MAMLD1, RABL2A, SUMO2, PPM1K, NGDN, DIXDC1, ADAMTS9, PPP4R1L, ZNF639, NEMF, RTF1, EBLN2, CTNNA2, TRIM9, VCL, ADAMTS6,
PCDH18, OPCML, GRM7, GPC2, MORF4L2, PARVA, CDHR4, BCHE, IFT81, SELENOM, ZSCAN2, ZNF676, FAM53C, MAGOHB, METTL14, WDR48, COL21A1, NEK9, EXT2, PSME4, RPRM, WHRN, SH3PXD2A, KIAA1143, UBE2R2,
NINL, ARL13B, TTC17, TTC23, PCDHGB1, EMSY, CDK17, PHLDB1, BCLAF3, ADAM11, FRG1, POGLUT3, ART5, DBF4B, TRA2A, ACIN1, PRPF40B, TTC14, C2CD4A, TUBGCP5, LZTFL1, PHEX, TP53BP1, DNAI2, POGLUT2,
MGARP, TTC29, C1QTNF7, REN, KHDRBS1, L3MBTL1, SPICE1, ZNF426, RTTN, ZNF627, PPT2, DPY19L2, TCEAL5, GPRASP1, STK26, MED17, DTX3, SYNGAP1, SNAP47, SYT2, TJAP1, INHBA, HNRNPLL, EIF4A2, DHX36,
DENND2A, LRP6, SIRT1, CGRRF1, CCDC146, SHISA6, COL5A1, RSL24D1, RLF, THPO, SRSF6, SUPT20H, CCNA1, NDP, WSCD2, TIMP2, RBM39, SCGB2A1, ARIH1, IGF1, TRIM5, LYG1, TPST1, POGZ, DNAJC18,
RSPH10B, LANCL2, MEX3D, USP22, ZBED8, ADAMTSL5, PLEKHG2, PRAF2, SLC25A31, B4GALNT4, KATNBL1, LPCAT2, TMEM132A, SV2A, ZNF239, MED13L, ITPKB, MAML3, ZNF354A, SLC24A2, QSER1, PRDM5, TMEM31, MAS1L, LGALS1,
MRPS17, NPIPA7, ARMCX1, SLC6A2, SMAD4, RNF38, GPAT4, ZIC2

Low expression (130):
ETFB, CYC1, SLN, GPR150, PPIF, HCN2, NDUFA2, SLC31A2, ENDOG, NDUFA13, TSPAN33, PRSS36, UQCR10, IMP4, TRPV1, USP9Y, AURKAIP1, CLPP, DCXR, RHBDF2, PRAP1, ESRRA, COMMD9, PGA3, SLC16A10,
COX8A, CLDN9, MRPS11, ABCA2, PRADC1, CCM2, HYAL3, MDH2, C1orf53, FOLR3, PF4, GCNT7, MAPKAPK3, GPR155, TIMD4, DBI, DCC, COX6A1P2, NDUFA7, C2CD4D, BLVRB, CD82, PTRHD1, H2BC4, ACAA1,
HDDC3, CTSD, ALOX15B, VIPR1, SCO2, MIOX, FGD4, LAMTOR2, PGA4, ASPDH, SSNA1, RINL, MATN4, TXNL4A, OAZ1, HAGH, TOLLIP, GPI, TALDO1, MRPS12, C6orf136, DCAF11, MPND, ARPP21, AP5S1,
MRPS34, ZFY, GCGR, FBXW5, PHPT1, H3C10, ALDOA, SLC25A22, BMP5, ZBTB7B, TMEM141, ELANE, ZNHIT1, SV2B, ABCA7, TREX1, TMSB4Y, AGPAT3, AP1B1, TECR, DGAT2, LINGO3, TSTD1, NEU4, AP2S1,
CLCN4, ATP1A3, NDUFB11, IMP3, ST18, UGT3A2, FTCDNL1, COX5B, ANAPC11, SYNGR3, PPP1CA, HSPA8, NDUFA3, COX4I1, MLX, RRAGD, GPR45, CBX4, PHOSPHO1, UPK2, SLCO4C1, ALAS2, SFMBT1, KDM5D, HBA1,
PRKCD, INSYN2A, MYT1, ACADS, ECE2
